Organism: Rattus norvegicus
Source: Alliance of Genome Resources disease annotations
Evidence codes: IEA electronic annotation

Associated genes (1):
- Eif2ak3 (eukaryotic translation initiation factor 2 alpha kinase 3): implicated via orthology, IEA based on EIF2AK3 (Hsa), Eif2ak3 (Mmu)

Disease: Wolcott-Rallison syndrome
A syndrome that is characterized by permanent neonatal diabetes mellitus with multiple epiphyseal dysplasia, osteoporosis, growth retardation and frequently hepatic and renal dysfunction that has material basis in homozygous mutation in the eukaryotic translation initiation factor 2 alpha kinase 3 (EIF2AK3) gene on chromosome 2p11.2.
Identifier: DOID:0090060
Synonyms: EIF2AK3-related condition; IDDM-MED syndrome; multiple epiphyseal dysplasia with early-onset diabetes mellitus; Wolcott-Rallison dysplasia
Parent terms: is a autosomal recessive disease; is a syndrome; is a osteochondrodysplasia; is a type 1 diabetes mellitus
